Organism: Bos taurus
Source: Gene Ontology annotations
Aspect: cellular component
Evidence codes: IEA electronic annotation; ISS sequence or structural similarity

Genes annotated directly (2):
- BBLN (bublin coiled coil protein): located in, ISS; IEA
- CROCC (ciliary rootlet coiled-coil, rootletin): located in, IEA

GO term: subapical part of cell
The region of a polarized cell that is just below the apical region. For example, in a polarized epithelial cell, the apical region has an exposed surface and lies opposite to the basal lamina that separates the epithelium from other tissue so the subapical region is further from the exposed surface and closer to the basal lamina.
Identifier: GO:0120219
Synonyms: subapical region of cell
Parent terms: is a cellular anatomical structure
